Set: protein ubiquitination involved in ubiquitin-dependent protein catabolic process
Species: Homo sapiens
Database: Harmonizome dataset GO Biological Process Annotations 2015
Description: The process in which a ubiquitin group, or multiple groups, are covalently attached to the target protein, thereby initiating the degradation of that protein. (Gene Ontology, GO_0042787)
Link: http://amigo.geneontology.org/amigo/term/GO:0042787
Set type: biological process

Genes (57):
- WWP2 (WW domain containing E3 ubiquitin protein ligase 2)
- CBLC (Cbl proto-oncogene C)
- RNF144B (ring finger protein 144B)
- KLHL3 (kelch like family member 3)
- SMURF2 (SMAD specific E3 ubiquitin protein ligase 2)
- RNF34 (ring finger protein 34)
- UHRF1 (ubiquitin like with PHD and ring finger domains 1)
- RNF146 (ring finger protein 146)
- BFAR (bifunctional apoptosis regulator)
- HERC5 (HECT and RLD domain containing E3 ubiquitin protein ligase 5)
- KLHL8 (kelch like family member 8)
- LNX1 (ligand of numb-protein X 1)
- TRIP12 (thyroid hormone receptor interactor 12)
- UBE4B (ubiquitination factor E4B)
- HERC3 (HECT and RLD domain containing E3 ubiquitin protein ligase 3)
- OS9 (OS9 endoplasmic reticulum lectin)
- HACE1 (HECT domain and ankyrin repeat containing E3 ubiquitin protein ligase 1)
- RBBP6 (RB binding protein 6, ubiquitin ligase)
- FBXO45 (F-box protein 45)
- HECW2 (HECT, C2 and WW domain containing E3 ubiquitin protein ligase 2)
- HERC4 (HECT and RLD domain containing E3 ubiquitin protein ligase 4)
- RNF11 (ring finger protein 11)
- ASB2 (ankyrin repeat and SOCS box containing 2)
- RNF126 (ring finger protein 126)
- NEDD4 (NEDD4 E3 ubiquitin protein ligase)
- SIAH1 (siah E3 ubiquitin protein ligase 1)
- RNF217 (ring finger protein 217)
- UBR4 (ubiquitin protein ligase E3 component n-recognin 4)
- KLHL25 (kelch like family member 25)
- MDM2 (MDM2 proto-oncogene)
- HECTD1 (HECT domain E3 ubiquitin protein ligase 1)
- HUWE1 (HECT, UBA and WWE domain containing E3 ubiquitin protein ligase 1)
- UBR5 (ubiquitin protein ligase E3 component n-recognin 5)
- UBE3B (ubiquitin protein ligase E3B)
- HECTD2 (HECT domain E3 ubiquitin protein ligase 2)
- RNF43 (ring finger protein 43)
- SPOP (speckle type BTB/POZ protein)
- RFFL (ring finger and FYVE like domain containing E3 ubiquitin protein ligase)
- FBXO10 (F-box protein 10)
- ITCH (itchy E3 ubiquitin protein ligase)
- HECW1 (HECT, C2 and WW domain containing E3 ubiquitin protein ligase 1)
- RCHY1 (ring finger and CHY zinc finger domain containing 1)
- WWP1 (WW domain containing E3 ubiquitin protein ligase 1)
- ARIH2 (ariadne RBR E3 ubiquitin protein ligase 2)
- HECTD3 (HECT domain E3 ubiquitin protein ligase 3)
- HERC6 (HECT and RLD domain containing E3 ubiquitin protein ligase family member 6)
- MYLIP (myosin regulatory light chain interacting protein)
- UBE3A (ubiquitin protein ligase E3A)
- FBXL14 (F-box and leucine rich repeat protein 14)
- AREL1 (apoptosis resistant E3 ubiquitin protein ligase 1)
- UBE3C (ubiquitin protein ligase E3C)
- HERC2 (HECT and RLD domain containing E3 ubiquitin protein ligase 2)
- SMURF1 (SMAD specific E3 ubiquitin protein ligase 1)
- TRIM32 (tripartite motif containing 32)
- DDB1 (damage specific DNA binding protein 1)
- NEDD4L (NEDD4 like E3 ubiquitin protein ligase)
- PRKN (parkin RBR E3 ubiquitin protein ligase)
